Organism: Homo sapiens
Source: miEAA, GO Annotations indirect mature

microRNAs (405):
hsa-let-7a-2-3p, hsa-let-7b-5p, hsa-let-7c-5p, hsa-let-7g-3p, hsa-let-7g-5p, hsa-miR-105-5p, hsa-miR-10a-5p, hsa-miR-10b-5p, hsa-miR-1178-5p, hsa-miR-1182, hsa-miR-1193, hsa-miR-1199-5p, hsa-miR-1207-5p, hsa-miR-122-5p, hsa-miR-1224-3p, hsa-miR-1225-5p, hsa-miR-1229-5p, hsa-miR-1233-5p, hsa-miR-1234-3p, hsa-miR-1243, hsa-miR-1249-5p, hsa-miR-1251-5p, hsa-miR-1265, hsa-miR-1266-3p, hsa-miR-1267,
hsa-miR-127-5p, hsa-miR-1272, hsa-miR-1273h-5p, hsa-miR-1287-3p, hsa-miR-1288-5p, hsa-miR-1289, hsa-miR-1293, hsa-miR-1296-5p, hsa-miR-1304-3p, hsa-miR-1321, hsa-miR-1323, hsa-miR-133a-3p, hsa-miR-133b, hsa-miR-140-3p, hsa-miR-145-5p, hsa-miR-1468-5p, hsa-miR-1470, hsa-miR-148b-3p, hsa-miR-149-3p, hsa-miR-150-5p, hsa-miR-154-5p, hsa-miR-155-5p, hsa-miR-16-2-3p, hsa-miR-183-3p, hsa-miR-184,
hsa-miR-186-3p, hsa-miR-188-5p, hsa-miR-1909-3p, hsa-miR-190a-5p, hsa-miR-190b-5p, hsa-miR-1913, hsa-miR-1914-5p, hsa-miR-1915-5p, hsa-miR-193a-5p, hsa-miR-195-3p, hsa-miR-196a-5p, hsa-miR-196b-5p, hsa-miR-197-5p, hsa-miR-1972, hsa-miR-1976, hsa-miR-198, hsa-miR-203b-3p, hsa-miR-2116-5p, hsa-miR-216a-5p, hsa-miR-218-5p, hsa-miR-219b-5p, hsa-miR-22-5p, hsa-miR-2276-3p, hsa-miR-2392, hsa-miR-23b-3p,
hsa-miR-2467-5p, hsa-miR-26b-3p, hsa-miR-27b-5p, hsa-miR-28-3p, hsa-miR-2861, hsa-miR-2909, hsa-miR-298, hsa-miR-299-5p, hsa-miR-302c-5p, hsa-miR-30a-5p, hsa-miR-30b-3p, hsa-miR-30b-5p, hsa-miR-30c-5p, hsa-miR-30d-5p, hsa-miR-30e-5p, hsa-miR-31-5p, hsa-miR-3117-3p, hsa-miR-3119, hsa-miR-3120-3p, hsa-miR-3121-3p, hsa-miR-3130-3p, hsa-miR-3132, hsa-miR-3145-5p, hsa-miR-3150b-3p, hsa-miR-3151-3p,
hsa-miR-3154, hsa-miR-3159, hsa-miR-3165, hsa-miR-3169, hsa-miR-3179, hsa-miR-3188, hsa-miR-3192-5p, hsa-miR-3194-3p, hsa-miR-320a-3p, hsa-miR-320b, hsa-miR-320c, hsa-miR-320d, hsa-miR-324-3p, hsa-miR-326, hsa-miR-33a-5p, hsa-miR-33b-5p, hsa-miR-34a-5p, hsa-miR-3605-5p, hsa-miR-361-3p, hsa-miR-3613-3p, hsa-miR-3619-3p, hsa-miR-363-5p, hsa-miR-3646, hsa-miR-3650, hsa-miR-3652,
hsa-miR-3658, hsa-miR-3661, hsa-miR-3663-5p, hsa-miR-3664-5p, hsa-miR-3665, hsa-miR-367-5p, hsa-miR-3671, hsa-miR-3680-3p, hsa-miR-3688-5p, hsa-miR-3689a-3p, hsa-miR-3689b-3p, hsa-miR-3689c, hsa-miR-3689d, hsa-miR-3690, hsa-miR-370-5p, hsa-miR-371a-5p, hsa-miR-371b-5p, hsa-miR-372-5p, hsa-miR-373-5p, hsa-miR-374a-3p, hsa-miR-376c-3p, hsa-miR-378a-5p, hsa-miR-378j, hsa-miR-381-3p, hsa-miR-382-5p,
hsa-miR-3912-3p, hsa-miR-3919, hsa-miR-3925-3p, hsa-miR-3927-3p, hsa-miR-3929, hsa-miR-3940-3p, hsa-miR-3975, hsa-miR-4257, hsa-miR-4275, hsa-miR-4282, hsa-miR-4284, hsa-miR-4292, hsa-miR-4303, hsa-miR-4308, hsa-miR-431-3p, hsa-miR-4313, hsa-miR-4330, hsa-miR-4423-5p, hsa-miR-4429, hsa-miR-4430, hsa-miR-4436b-3p, hsa-miR-4446-5p, hsa-miR-4447, hsa-miR-4451, hsa-miR-4452,
hsa-miR-4455, hsa-miR-4464, hsa-miR-4467, hsa-miR-4468, hsa-miR-4472, hsa-miR-4474-5p, hsa-miR-4478, hsa-miR-4483, hsa-miR-4490, hsa-miR-449b-3p, hsa-miR-4505, hsa-miR-450b-3p, hsa-miR-4510, hsa-miR-4512, hsa-miR-4518, hsa-miR-4527, hsa-miR-4537, hsa-miR-4539, hsa-miR-455-3p, hsa-miR-4632-5p, hsa-miR-4650-5p, hsa-miR-4651, hsa-miR-4661-3p, hsa-miR-4667-3p, hsa-miR-4676-5p,
hsa-miR-4677-5p, hsa-miR-4680-5p, hsa-miR-4685-5p, hsa-miR-4689, hsa-miR-4691-3p, hsa-miR-4696, hsa-miR-4707-3p, hsa-miR-4707-5p, hsa-miR-4709-3p, hsa-miR-4710, hsa-miR-4711-5p, hsa-miR-4714-5p, hsa-miR-4717-3p, hsa-miR-4722-3p, hsa-miR-4728-5p, hsa-miR-4738-3p, hsa-miR-4739, hsa-miR-4748, hsa-miR-4749-3p, hsa-miR-4755-5p, hsa-miR-4756-5p, hsa-miR-4759, hsa-miR-4763-3p, hsa-miR-4764-5p, hsa-miR-4772-3p,
hsa-miR-4774-5p, hsa-miR-4776-5p, hsa-miR-4779, hsa-miR-4784, hsa-miR-4804-5p, hsa-miR-484, hsa-miR-485-3p, hsa-miR-485-5p, hsa-miR-490-3p, hsa-miR-491-5p, hsa-miR-493-5p, hsa-miR-495-3p, hsa-miR-498-5p, hsa-miR-5001-3p, hsa-miR-5006-3p, hsa-miR-502-5p, hsa-miR-508-3p, hsa-miR-508-5p, hsa-miR-5089-5p, hsa-miR-5100, hsa-miR-514a-5p, hsa-miR-517-5p, hsa-miR-5186, hsa-miR-5187-5p, hsa-miR-5197-3p,
hsa-miR-520a-5p, hsa-miR-525-5p, hsa-miR-539-3p, hsa-miR-541-5p, hsa-miR-548o-3p, hsa-miR-550b-3p, hsa-miR-552-5p, hsa-miR-5582-3p, hsa-miR-5583-3p, hsa-miR-5586-3p, hsa-miR-5587-3p, hsa-miR-5587-5p, hsa-miR-5684, hsa-miR-5688, hsa-miR-569, hsa-miR-5693, hsa-miR-5700, hsa-miR-5701, hsa-miR-575, hsa-miR-5787, hsa-miR-587, hsa-miR-608, hsa-miR-6081, hsa-miR-6127, hsa-miR-6129,
hsa-miR-6130, hsa-miR-6132, hsa-miR-6133, hsa-miR-6134, hsa-miR-616-5p, hsa-miR-618, hsa-miR-619-3p, hsa-miR-622, hsa-miR-631, hsa-miR-633, hsa-miR-635, hsa-miR-640, hsa-miR-642a-5p, hsa-miR-6499-3p, hsa-miR-6501-5p, hsa-miR-6503-5p, hsa-miR-6507-5p, hsa-miR-6508-5p, hsa-miR-651-5p, hsa-miR-6512-5p, hsa-miR-6513-5p, hsa-miR-6516-5p, hsa-miR-652-5p, hsa-miR-653-5p, hsa-miR-657,
hsa-miR-671-3p, hsa-miR-6721-5p, hsa-miR-6722-3p, hsa-miR-6722-5p, hsa-miR-6727-3p, hsa-miR-6728-5p, hsa-miR-6732-3p, hsa-miR-6732-5p, hsa-miR-6735-5p, hsa-miR-6736-3p, hsa-miR-6745, hsa-miR-6747-3p, hsa-miR-6751-3p, hsa-miR-6751-5p, hsa-miR-6752-5p, hsa-miR-6753-3p, hsa-miR-6753-5p, hsa-miR-6755-5p, hsa-miR-6756-5p, hsa-miR-6757-5p, hsa-miR-6758-5p, hsa-miR-6763-3p, hsa-miR-6764-3p, hsa-miR-6766-5p, hsa-miR-6770-3p,
hsa-miR-6770-5p, hsa-miR-6771-3p, hsa-miR-6774-5p, hsa-miR-6778-3p, hsa-miR-6778-5p, hsa-miR-6779-5p, hsa-miR-6780a-5p, hsa-miR-6785-5p, hsa-miR-6787-3p, hsa-miR-6790-3p, hsa-miR-6791-3p, hsa-miR-6791-5p, hsa-miR-6793-3p, hsa-miR-6796-3p, hsa-miR-6797-5p, hsa-miR-6799-5p, hsa-miR-6802-3p, hsa-miR-6803-5p, hsa-miR-6804-5p, hsa-miR-6807-5p, hsa-miR-6821-3p, hsa-miR-6824-3p, hsa-miR-6825-5p, hsa-miR-6829-3p, hsa-miR-6831-5p,
hsa-miR-6835-5p, hsa-miR-6836-3p, hsa-miR-6836-5p, hsa-miR-6837-5p, hsa-miR-6838-3p, hsa-miR-6839-5p, hsa-miR-6841-3p, hsa-miR-6841-5p, hsa-miR-6842-3p, hsa-miR-6842-5p, hsa-miR-6843-3p, hsa-miR-6848-3p, hsa-miR-6851-5p, hsa-miR-6856-5p, hsa-miR-6858-3p, hsa-miR-6858-5p, hsa-miR-6866-3p, hsa-miR-6867-5p, hsa-miR-6873-5p, hsa-miR-6879-3p, hsa-miR-6879-5p, hsa-miR-6880-5p, hsa-miR-6883-5p, hsa-miR-6884-5p, hsa-miR-6889-3p,
hsa-miR-6890-3p, hsa-miR-6894-5p, hsa-miR-6895-5p, hsa-miR-7-1-3p, hsa-miR-7-2-3p, hsa-miR-7106-5p, hsa-miR-7107-3p, hsa-miR-7107-5p, hsa-miR-7110-5p, hsa-miR-7152-3p, hsa-miR-7160-3p, hsa-miR-7160-5p, hsa-miR-744-3p, hsa-miR-767-5p, hsa-miR-769-3p, hsa-miR-7843-5p, hsa-miR-7851-3p, hsa-miR-7853-5p, hsa-miR-7854-3p, hsa-miR-7856-5p, hsa-miR-8067, hsa-miR-8071, hsa-miR-8076, hsa-miR-8083, hsa-miR-891b,
hsa-miR-9-3p, hsa-miR-922, hsa-miR-92a-2-5p, hsa-miR-944, hsa-miR-98-5p

microRNA set: negative regulation of execution phase of apoptosis (GO:1900118)
